appendicitis
Danio rerio, Alliance of Genome Resources disease annotations

An appendix disease that involves inflammation and infection of the appendix caused by the blockage of the lumen with a small, hard piece of stool, a foreign body or worms. Mucus backs up in the appendiceal lumen, causing bacteria that live inside the appendix to multiply. The infection has symptom pain, in the upper abdomen initially and later in the lower abdomen, has symptom nausea, has symptom vomiting and has symptom fever.

Identifier: DOID:8337
Synonyms: acute appendicitis; acute appendicitis with generalized peritonitis; acute appendicitis with peritoneal abscess; Perforated Appendicitis; ruptured appendicitis
Parent terms: is a gastroenteritis; is a appendix disease; is a Intraabdominal Infections
Evidence codes: IEA electronic annotation

Associated genes (3):
- f2 (coagulation factor II, thrombin): implicated via orthology, IEA based on F2 (Hsa)
- plaua (plasminogen activator, urokinase a): marker via orthology, IEA based on PLAU (Hsa)
- plaub (plasminogen activator, urokinase b): marker via orthology, IEA based on PLAU (Hsa)
